GO term: ATPase inhibitor activity
Species: Candida dubliniensis CD36
Database: Gene Ontology annotations
Description: Binds to and stops, prevents or reduces an ATP hydrolysis activity.
Identifier: GO:0042030
Synonyms: adenosinetriphosphatase inhibitor
Parent terms: is a molecular function inhibitor activity
Aspect: molecular function
Evidence codes: IEA electronic annotation

Genes annotated directly (1):
- CD36_04110 (uncharacterized protein): enables, IEA
